pm4DR
Caenorhabditis elegans, WormBase anatomy annotations

Pharyngeal muscle cell (nucleus)

Identifier: WBbt:0004319
Parent terms: is a pm4 precursor

Genes expressed here (1):
- unc-130 (Forkhead box protein unc-130): WBPaper00040986
